Organism: Homo sapiens
Source: Enrichr library Rare Diseases GeneRIF Gene Lists
Set type: genes associated with a disease
Resource: https://www.ncbi.nlm.nih.gov/gene/about-generif

Genes (44):
- TNF (tumor necrosis factor)
- NFKBIE (NFKB inhibitor epsilon)
- PPARG (peroxisome proliferator activated receptor gamma)
- SIGLEC14 (sialic acid binding Ig like lectin 14)
- CD14 (CD14 molecule)
- FASLG (Fas ligand)
- PTK2B (protein tyrosine kinase 2 beta)
- SERPINE1 (serpin family E member 1)
- VIM (vimentin)
- MBL2 (mannose binding lectin 2)
- CD46 (CD46 molecule)
- LTA4H (leukotriene A4 hydrolase)
- SLC2A1 (solute carrier family 2 member 1)
- IFNG (interferon gamma)
- IL23A (interleukin 23 subunit alpha)
- CPT1A (carnitine palmitoyltransferase 1A)
- MASP1 (MBL associated serine protease 1)
- PLA2G4A (phospholipase A2 group IVA)
- SNAI1 (snail family transcriptional repressor 1)
- ACTA1 (actin alpha 1, skeletal muscle)
- CD47 (CD47 molecule)
- PRKCA (protein kinase C alpha)
- VEGFA (vascular endothelial growth factor A)
- ENO2 (enolase 2)
- AKT1 (AKT serine/threonine kinase 1)
- IL6 (interleukin 6)
- FCN1 (ficolin 1)
- C5 (complement C5)
- NLRP3 (NLR family pyrin domain containing 3)
- IQGAP1 (IQ motif containing GTPase activating protein 1)
- TLR9 (toll like receptor 9)
- TLR2 (toll like receptor 2)
- TGFB1 (transforming growth factor beta 1)
- IL1B (interleukin 1 beta)
- IL18 (interleukin 18)
- CASP3 (caspase 3)
- FN1 (fibronectin 1)
- PROC (protein C, inactivator of coagulation factors Va and VIIIa)
- FAS (Fas cell surface death receptor)
- TLR4 (toll like receptor 4)
- PIK3CG (phosphatidylinositol-4,5-bisphosphate 3-kinase catalytic subunit gamma)
- AGER (advanced glycosylation end-product specific receptor)
- APOE (apolipoprotein E)
- FLT1 (fms related receptor tyrosine kinase 1)

Gene set: Neonatal meningitis
